Organism: Homo sapiens
Source: Enrichr library Rare Diseases GeneRIF Gene Lists
Set type: genes associated with a disease
Resource: https://www.ncbi.nlm.nih.gov/gene/about-generif

Genes (57):
CNNM4 GATA2 SOD2 SIRPA GHRL PTPN11 DEL1P36 ARX MYH9 HMGB1 IL10 NTRK1 MACROD2 FOXC2 CLCN5 JAK3 CRB2 PTPN22 NLRP1 DSCAM NPPC NPR2 NFATC1 COL4A4 COL4A3
ADAMTS13 HOXA11 HOXA9 PKLR LOXL1 NUP98 IFNG SOD1 ZEB2 CD40 EPHA2 SCN5A HOXA13 PTHLH CD14 HRAS RCAN1 NPHS1 KCNJ2 TNF IL6 DDHD1 PLA2R1 SON OCRL
CCR5 CCL3L1 MECP2 FCGR2A FLRT3 IGF1R VEGFA

Set: Miura syndrome
